Gene set: GOBP_NEGATIVE_REGULATION_OF_NERVOUS_SYSTEM_PROCESS
Species: Homo sapiens
Database: MSigDB 2026.2.Hs, GO biological process
Description: negative regulation of nervous system process
Exact source: GO:0031645

Members (16):
CCN3 EIF2AK3 TMEM98 TNFRSF21 MRGPRX1 HCRT AVP TNF MTNR1B GRP AVPR1A LPIN1 TAC4 NPY2R GLRA1 JAM2
